Relations of Homo sapiens GIPC2 in curated interaction databases, through Pathway Commons

GIPC2 interacts with APPL1 (IntAct/BioGRID) [PMID 26186194, 28514442, 33961781]; ARHGEF12 (BioGRID) [PMID 29467281]; COL1A1 (BioGRID) [PMID 26186194, 33961781]; COL6A1 (BioGRID) [PMID 35831314]; CTRC (IntAct/BioGRID) [PMID 32296183]; ESR1 (IntAct/BioGRID) [PMID 31527615]; FZD3 (HPRD) [PMID 12011974]; GIPC1 (IntAct/BioGRID) [PMID 29467281, 33961781]; HNF4A (BIND) [PMID 14988562]; IGSF21 (IntAct/BioGRID) [PMID 16169070]; IRF4 (IntAct/BioGRID) [PMID 32296183]; LZTS2 (IntAct/BioGRID) [PMID 32296183]; PATJ (BioGRID) [PMID 32296183]; PLEKHA2 (IntAct/BioGRID) [PMID 32296183]; PSMD14 (BioGRID) [PMID 30745168]; PTN (IntAct/BioGRID/HPRD) [PMID 16169070]; SEMA4C (BioGRID) [PMID 33961781]; SETDB1 (IntAct/BioGRID/HPRD) [PMID 16169070]; SH3BP4 (IntAct/BioGRID) [PMID 26186194, 28514442, 33961781]; SLCO2B1 (HPRD) [PMID 16169070]; SP100 (IntAct/BioGRID) [PMID 25416956, 31515488, 32296183]; TRIM25 (BioGRID) [PMID 29117863]; UBE2I (BioGRID) [PMID 32296183]; UNC119 (IntAct/BioGRID/HPRD) [PMID 16169070]; WDR5 (BioGRID) [PMID 33022573].
GIPC2 interacts with ZBTB26 (IntAct/BioGRID) [PMID 25416956]; ZCCHC7 (IntAct/BioGRID) [PMID 32296183]; ZRANB1 (BioGRID) [PMID 35944360].